Set: t53-cortex_male_4w
Species: Rattus norvegicus (genes given as human orthologs)
Database: Harmonizome dataset MoTrPAC Rat Endurance Exercise Training
Description: rat tissue sample identified by [tissue]_[sex]_[age in weeks] (Molecular Transducers of Physical Activity Consortium)
Set type: tissue sample
Association: gene-tissue sample association by differential expression of gene across tissue samples
Measurement: gene expression by RNA-seq

High expression (2):
MAP2K3 GABRA6
